Organism: Mus musculus
Source: Mouse Genome Informatics, Mammalian Phenotype annotations of single-gene genotypes
Further genes annotated only to more specific terms: 377

Genes whose perturbation gives this phenotype (90):
- Pth1r (parathyroid hormone 1 receptor): Pth1r<tm4Hmk>/Pth1r<tm4Hmk> PMID:12194850
- Ggt1 (gamma-glutamyltransferase 1): Ggt1<dwg>/Ggt1<dwg> PMID:19760322
- Igf2 (insulin-like growth factor 2): Igf2<tm1Snha>/Igf2<+> PMID:21148188
- Hs6st1 (heparan sulfate 6-O-sulfotransferase 1): Hs6st1<tm1Kkm>/Hs6st1<tm1Kkm> PMID:17405882
- Axin2 (axin 2): Axin2<tm1Wbm>/Axin2<tm1Wbm> PMID:15790973
- Sh3pxd2b (SH3 and PX domains 2B): Sh3pxd2b<nee>/Sh3pxd2b<nee> PMID:19669234; Sh3pxd2b<tm1.1Arte>/Sh3pxd2b<tm1.1Arte> PMID:27711054
- P2rx7 (purinergic receptor P2X, ligand-gated ion channel, 7): P2rx7<tm1Gab>/P2rx7<tm1Gab> PMID:12677010
- Mmp14 (matrix metallopeptidase 14 (membrane-inserted)): Mmp14<tm1Hbh>/Mmp14<tm1Hbh> PMID:10520996
- Sp7 (Sp7 transcription factor 7): Sp7<tm1.1Rnis>/Sp7<tm1.1Rnis> PMID:22869368
- Wwox (WW domain-containing oxidoreductase): Wwox<tm1Ria>/Wwox<tm1Ria> PMID:18487609
- Tbx15 (T-box 15): Tbx15<de>/Tbx15<de> PMID:13654621; Tbx15<tm1Akis>/Tbx15<tm1Akis> PMID:15652702
- Fgf18 (fibroblast growth factor 18): Fgf18<tm1Dor>/Fgf18<tm1Dor> PMID:11937493
- Pth (parathyroid hormone): Pth<tm1Dgo>/Pth<tm1Dgo> PMID:11994406
- Ror2 (receptor tyrosine kinase-like orphan receptor 2): Ror2<tm1Gdy>/Ror2<tm1Gdy> PMID:18353862; Ror2<tm1Anec>/Ror2<tm1Anec> PMID:18353862
- Lepr (leptin receptor): Lepr<db>/Lepr<db> PMID:10660043
- Dph1 (diphthamide biosynthesis 1): Dph1<tm1Bhr>/Dph1<tm1Bhr> PMID:14744934; Dph1<tm2Bhr>/Dph1<tm2Bhr> PMID:14744934
- Egr2 (early growth response 2): Egr2<tm1Pch>/Egr2<tm1Pch> PMID:8565822
- Slc4a2 (solute carrier family 4 (anion exchanger), member 2): Slc4a2<tm1Ges>/Slc4a2<tm1Ges> PMID:15123620
- Runx3 (runt related transcription factor 3): Runx3<tm1Yg>/Runx3<tm1Yg> PMID:25605327
- Prkaca (protein kinase, cAMP dependent, catalytic, alpha): Prkaca<tm1Gsm>/Prkaca<+> PMID:20421483
- Scs: Scs/Scs; Scs/+
- Thrb (thyroid hormone receptor beta): Thrb<tm1.1Syc>/Thrb<tm1.1Syc> PMID:12677005
- Wnt9a (WNT family member 9A): Wnt9a<tm1.1Chha>/Wnt9a<tm1.1Chha> PMID:16818445; Wnt9a<tm2Chha>/Wnt9a<tm2Chha> PMID:16818445
- Msx2 (msh homeobox 2): Msx2<tm1.1Yvla>/Msx2<tm1.1Yvla> PMID:18442049
- Ski (ski proto-oncogene): Ski<tm1Cco>/Ski<tm1Cco> PMID:11731796
- Runx2 (runt related transcription factor 2): Runx2<tm1Kish>/Runx2<tm1Kish> PMID:9182763; Runx2<tm1Jals>/Runx2<tm1Jals> PMID:19028669; Runx2<tm1Mjo>/Runx2<tm1Mjo> PMID:20181744; 1 more
- Slc7a7 (solute carrier family 7 (cationic amino acid transporter, y+ system), member 7): Slc7a7<Gt(OST41878)Lex>/Slc7a7<Gt(OST41878)Lex> PMID:17376816; Slc7a7<em1Lbu>/Slc7a7<em1Lbu> PMID:32504080
- Ihh (Indian hedgehog): Ihh<tm1Amc>/Ihh<tm1Amc> PMID:11748145
- Rarg (retinoic acid receptor, gamma): Rarg<tm1Ipc>/Rarg<tm1Ipc> PMID:8388780
- Fbn2 (fibrillin 2): Fbn2<tm1Rmz>/Fbn2<tm1Rmz> PMID:20729550
- Mmp2 (matrix metallopeptidase 2): Mmp2<tm1Ito>/Mmp2<tm1Ito> PMID:17400654
- Slc34a1 (solute carrier family 34 (sodium phosphate), member 1): Slc34a1<tm1Hten>/Slc34a1<tm1Hten> PMID:9560283
- Cdkn1c (cyclin dependent kinase inhibitor 1C): Cdkn1c<tm1Bbd>/Cdkn1c<tm1Bbd> PMID:9136926
- Col12a1 (collagen, type XII, alpha 1): Col12a1<tm1Debi>/Col12a1<tm1Debi> PMID:21670218
- Pthlh (parathyroid hormone-like peptide): Pthlh<tm1Hmk>/Pthlh<tm1Hmk> PMID:8314082
- Npr3 (natriuretic peptide receptor 3): Npr3<tm1Unc>/Npr3<tm1Unc> PMID:10377427; Npr3<lgj>/Npr3<lgj> PMID:10468599; Npr3<lgj-2J>/Npr3<lgj-2J> PMID:10468599; 3 more
- Fzd9 (frizzled class receptor 9): Fzd9<tm1Uta>/Fzd9<tm1Uta> PMID:21402791
- Rxra (retinoid X receptor alpha): Rxra<tm3Ipc>/Rxra<tm3Ipc> PMID:11493527
- Naa10 (N(alpha)-acetyltransferase 10, NatA catalytic subunit): Naa10<tm1Jprk>/Naa10<tm1Jprk> PMID:25376646
- can (cartilage anomaly): can/can PMID:5548212
- Sox9 (SRY (sex determining region Y)-box 9): Sox9<tm1Crm>/Sox9<+> PMID:11371614; Sox9<tm1.1Gsr>/Sox9<+> PMID:11857796
- Esr1 (estrogen receptor 1 (alpha)): Esr1<tm1Ksk>/Esr1<tm1Ksk> PMID:14753739
- Twsg1 (twisted gastrulation BMP signaling modulator 1): Twsg1<tm1Nosa>/Twsg1<tm1Nosa> PMID:12665593; Twsg1<tm1Ecan>/Twsg1<tm1Ecan> PMID:16934545
- Fgf23 (fibroblast growth factor 23): Fgf23<tm1Tyam>/Fgf23<tm1Tyam> PMID:14966565
- Scube2 (signal peptide, CUB domain, EGF-like 2): Scube2<tm1.1Rbya>/Scube2<tm1.1Rbya> PMID:25639508
- Ext2 (exostosin glycosyltransferase 2): Ext2<tm1Werb>/Ext2<+> PMID:16236767
- Npr2 (natriuretic peptide receptor 2): Npr2<tm1Gar>/Npr2<tm1Gar> PMID:15572448; Npr2<cn>/Npr2<cn> PMID:624676
- Fam20b (FAM20B, glycosaminoglycan xylosylkinase): Fam20b<Gt(GST_4283_D8)Lex>/Fam20b<Gt(GST_4283_D8)Lex> PMID:22732358
- Foxc1 (forkhead box C1): Foxc1<ch>/Foxc1<ch>
- Hoxa2 (homeobox A2): Hoxa2<tm1Ipc>/Hoxa2<tm1Ipc> PMID:7903601
- Ghrhr (growth hormone releasing hormone receptor): Ghrhr<lit>/Ghrhr<lit> PMID:978118
- Ghr (growth hormone receptor): Ghr<tm1Jjk>/Ghr<tm1Jjk> PMID:10631109
- Mir140 (microRNA 140): Mir140<tm1.1Tkob>/Mir140<tm1.1Tkob> PMID:21576357
- Tars3 (threonyl-tRNA synthetase 3): Tars3<em1Smoc>/Tars3<em1Smoc> PMID:37059185
- sy (shaker-with-syndactylism deletion region): sy/sy
- Fosl2 (fos-like antigen 2): Fosl2<tm1Wag>/Fosl2<tm1Wag> PMID:15509771
- stm (stumpy): stm/stm PMID:624676
- Glce (glucuronyl C5-epimerase): Glce<tm1Jpli>/Glce<tm1Jpli> PMID:12788935
- Nlrp3 (NLR family, pyrin domain containing 3): Nlrp3<tm3.1Hhf>/Nlrp3<+> PMID:22558291
- Cilk1 (ciliogenesis associated kinase 1): Cilk1<tm1a(KOMP)Mbp>/Cilk1<tm1a(KOMP)Mbp> PMID:24853502
- Gsk3b (glycogen synthase kinase 3 beta): Gsk3b<tm1.1Atak>/Gsk3b<+> PMID:24099767
- Ostm1 (osteopetrosis associated transmembrane protein 1): Ostm1<gl>/Ostm1<gl> PMID:1155801
- Col5a2 (collagen, type V, alpha 2): Col5a2<tm1Rmz>/Col5a2<tm1Rmz> PMID:7704020
- Cnot3 (CCR4-NOT transcription complex, subunit 3): Cnot3<tm1.1Tya>/Cnot3<+> PMID:24550297
- Col2a1 (collagen, type II, alpha 1): Col2a1<tm1Prc>/Col2a1<+> PMID:7590256; Col2a1<tm1Prc>/Col2a1<tm1Prc> PMID:12814946; Col2a1<Lpk>/Col2a1<+> PMID:22028304; 1 more
- Tgfbr3 (transforming growth factor, beta receptor III): Tgfbr3<tm1Stv>/Tgfbr3<tm1Stv> PMID:12773577
- Prkar1a (protein kinase, cAMP dependent regulatory, type I, alpha): Prkar1a<tm1.1Geno>/Prkar1a<+> PMID:27589370
- Lep (leptin): Lep<ob>/Lep<ob> PMID:10660043
- Tulp3 (TUB like protein 3): Tulp3<tm1b(EUCOMM)Hmgu>/Tulp3<tm1b(EUCOMM)Hmgu> PMID:30799240
- Adamts17 (ADAM metallopeptidase with thrombospondin type 1 motif 17): Adamts17<tm1.2Taks>/Adamts17<tm1.2Taks> PMID:31201465
- Gnptab (N-acetylglucosamine-1-phosphate transferase, alpha and beta subunits): Gnptab<tm1Kkol>/Gnptab<tm1Kkol> PMID:24127423
- Papss2 (3'-phosphoadenosine 5'-phosphosulfate synthase 2): Papss2<bm>/Papss2<bm> PMID:624676
- Tnfrsf11b (tumor necrosis factor receptor superfamily, member 11b (osteoprotegerin)): Tnfrsf11b<tm1Khs>/Tnfrsf11b<tm1Khs> PMID:16564235
- Nos1 (nitric oxide synthase 1, neuronal): Nos1<tm1Plh>/Nos1<tm1Plh> PMID:15297441
- Kdm6b (KDM1 lysine (K)-specific demethylase 6B): Kdm6b<tm1.1Cdcn>/Kdm6b<tm1.1Cdcn> PMID:25587042
- Pkd1 (polycystin 1, transient receptor potential channel interacting): Pkd1<tm1Hung>/Pkd1<tm1Hung> PMID:16400024; Pkd1<tm2Jzh>/Pkd1<tm2Jzh> PMID:11689485
- Snx10 (sorting nexin 10): Snx10<tm1a(EUCOMM)Raba>/Snx10<tm1a(EUCOMM)Raba> PMID:25811986
- Stac3 (SH3 and cysteine rich domain 3): Stac3<tm1a(KOMP)Wtsi>/Stac3<tm1a(KOMP)Wtsi> PMID:23818578
- Mia3 (MIA SH3 domain ER export factor 3): Mia3<tm1Lex>/Mia3<tm1Lex> PMID:21606205
- Kitl (kit ligand): Kitl<Sl>/Kitl<Sl-d> PMID:15765184
- Sbno2 (strawberry notch 2): Sbno2<tm1.1Aki>/Sbno2<tm1.1Aki> PMID:23980096
- Mir188 (microRNA 188): Mir188<em1Xhl>/Mir188<em1Xhl> PMID:25751060
- Casp3 (caspase 3): Casp3<tm1Flv>/Casp3<tm1Flv> PMID:15599395
- Flnb (filamin, beta): Flnb<tm1Vshn>/Flnb<tm1Vshn> PMID:17510210
- Cbfb (core binding factor beta): Cbfb<tm2.1Spe>/Cbfb<tm2.1Spe> PMID:16940420; Cbfb<tm1Spe>/Cbfb<tm2.1Spe> PMID:16940420
- Suco (SUN domain containing ossification factor): Suco<Gt(KST050)Byg>/Suco<Gt(KST050)Byg> PMID:20440000
- Acp5 (acid phosphatase 5, tartrate resistant): Acp5<tm1Ahdm>/Acp5<tm1Ahdm> PMID:8898228
- Plekho1 (pleckstrin homology domain containing O1): Plekho1<tm1Fhe>/Plekho1<tm1Fhe> PMID:18641638
- Dmp1 (dentin matrix protein 1): Dmp1<tm1Mis>/Dmp1<tm1Mis> PMID:17033621
- Galc (galactosylceramidase): Galc<twi>/Galc<twi> PMID:20441793

Phenotype: abnormal skeleton development
any anomaly in the formation of bone tissue
Identifier: MP:0002113
Synonyms: abnormal bone development; abnormal bone formation/ structure; abnormal skeletogenesis; skeletal: osteogenesis/developmental anomalies
Parent terms: is a abnormal skeleton morphology
Child terms with annotated genes: abnormal fontanelle morphology (26); abnormal long bone epiphysis morphology (30); abnormal cartilage development (178); chondrodystrophy (20); abnormal rib development (19); abnormal vertebrae development (69); abnormal sclerotome morphology (19); abnormal epiphyseal plate morphology (187); abnormal osteoblast differentiation (61); abnormal osteoclast differentiation (86); abnormal osteoid morphology (17); abnormal chondrocyte differentiation (24); abnormal skeletal maturation (3)
